Organism: Homo sapiens
Source: Harmonizome dataset Allen Brain Atlas Adult Human Brain Tissue Gene Expression Profiles
Set type: tissue
Association: gene-tissue associations by differential expression of gene across tissues
Measurement: gene expression by microarray

High expression (432):
MAB21L2, SNX27, KCNS3, SLC6A5, PAX8, HOXD3, LAMP5, NDUFAF3, E2F1, CATSPERT, GATA2, MINAR2, BPNT2, TRADD, ZNHIT6, PTGER4, VRK1, IFT54, SC5D, ODAPH, CD300C, KLC1, TRAPPC3L, PHLDA3, TPH2,
C1orf174, DHCR24, KCNN4, ELOVL6, RAB7B, MVK, INSIG1, CCR3, RBM11, CYP51A1, NADSYN1, TRAK2, ACAT2, SLC25A28, FDFT1, ELAC2, SLC6A4, GNPTG, LOC100131170, HSD17B7, AFDN-DT, STX4, JPT2, ZNF705D, USP31,
SCGB1D1, DNAJC22, ADGRG2, CPEB1, SEMA4D, SAMD4B, SAMD4A, CCDC152, PENK, MAP4, UTS2, MBP, PFDN2, URB1, TMEM97, PMFBP1, ATP10B, DYNC1LI2, PACS2, VAPB, KRABD4, MARCHF2, ONECUT1, MYO1A, HOXA3,
DENND5A, DNAJC27, ESYT1, MOBP, HOXB6, HOXB3, TEKT4P2, TMEM139, MBOAT1, FAM95C, SUDS3, HABP4, ZWILCH, INPP5F, CLCN6, FIRRE, PFDN1, DMRTC2, USP32, DTX4, TP53INP2, ABHD5, TMEM245, GLRA1, SEC61A2,
KCNQ1DN, BLOC1S2, POLR3G, HOXA4, TUBA1B, DYNC1H1, HSD17B7P2, TBC1D15, SPTLC2, CPEB2, TIMCC, HOXA2, CTSV, TACC3, HOXD1, KCNQ1OT1, EPB41L1, DNAJC8, EMILIN2, CPOX, HCCAT5, RCAN2, DHCR7, CLDND1, UGT2B10,
INTS13, ARRDC2, OLFM2, PAIP2B, FRZB, TMEM132C, HOXA5, MAST2, HYPK, LIPE, PROC, CLN8, ANP32BP1, NCOA7, TCFL5, NRBP2, LSS, MICALL1, SH3PXD2A, GATA3, GNAS, FNTB, LOC645195, DNAJC21, POLR3D,
LINC02381, HOXA7, PSMC3IP, LGR5, ADIPOR2, QSOX1, MFN2, PLEKHM3, HBA1, CSE1L, LIMD1, PLIN3, APLP1, ANKRD18A, PARN, AGPAT4, SLC9A7, PFKFB4, COL9A3, TNIP1, SPOPL, LOC100240735, ZSCAN5A, ADAMTS4, FUT8,
CTNNA3, GLIPR2, HOXB4, PKP4, DPYD, TCEANC2, CCNI2, SOX10, PAQR4, CCDC92, LACC1, KCTD9P6, PAQR6, PNOC, ZNF407-AS1, POM121C, DNAJA4, KIF5B, MSMO1, SMOC2, SLC7A14, TRIM58, HOXB2, C12orf76, C11orf24,
EHF, OR4N3P, CHST6, PALS1, RIGI, CARD14, CALCRL, KCNC4, KRTAP20-1, PSMD12, FAF1, TRPV5, PIP, DPY30, SQLE, CRHBP, SAMD11, RHNO1, HHATL, FLJ12825, BORCS5, CHADL, COL18A1, CHRM2, TFEB,
PDE11A, LOC728533, BOLA3, PCSK6, MRPL45P2, CARNS1, CENPN, ELP3, FERMT1, TNFRSF12A, FAM120B, SCCPDH, PXK, GALNT15, OR2A9P, GDAP2, HMSD, ACTR8, TMEM63A, SGPL1, SNHG14, BACE1, PRDM6, BCAS1, ARL8A,
RIMOC1, INA, PCYT2, APBB2, TBC1D5, ASAH2, SBDSP1, SSR1, PF4, AKR1C4, PGPEP1, TPGS2, CD83, RFFL, ZKSCAN1, ALG9, ZNF705A, CRYAB, NMB, ZCCHC24, OR4N2, PAX2, RAI14, SENP2, ZFYVE19,
DNM2, TMEM41B, CDK18, MVB12B, UBE2F, DNAJB6, TALDO1, TRIM16, YIPF1, HBA2, SHOX2, SLC32A1, LMTK1, COLGALT2, SCD, RTKN, LRP2, NIPAL4, ASPRV1, CCDC39, DOCK9, AMER1, AKTIP, ADGRE2, SMG5,
SGK2, STAMBP, CCNE2, ACER3, GPD1, FRK, DPH3, IFIT2, FAN1, VSTM4, MMEL1, TNFRSF21, POU4F1, MMAB, FEV, ITGA2, ACLY, SYNJ2, NDE1, TSPYL4, SLC25A29, DIP2B, MGME1, GAB2, SLC25A10,
CA5B, KBTBD2, PI4K2A, TCHH, CALCR, LANCL1, FDPS, WNK1, DDX43, ENDOD1, SLC11A2, CPS1, BEST1, TNFSF4, FHOD3, ANGEL1, FYCO1, RNF125, C2CD2, ABCA6, ANP32B, RASSF2, SEPTIN10, GALNT6, DPH3P1,
SERTAD4-AS1, UBE4B, OR6C76, CSDE1, KCMF1, ERLN, TAL1, SPCS2, CERS2, MAFIP, MAP4K4, DPYSL5, SEMA3B, PGM3, TKT, PRR20A, SMIM10, ZEB2, COPG1, MAPK6, SYPL1, WDR45B, FAM225B, NKX2-2, PDCD6IP,
HARS1, C19orf18, SELENOP, FKBP9, SST, AKR1C1, SVIP, GUCD1, CRYL1, SHTN1, PPTC7, NEK3, SNX16, MEIS2, CLCN3, ONECUT3, JAKMIP3, DTNB, LINC00839, KLHL21, CMTM5, FOXA2, ZNF565, ERBB3, ONECUT2,
TSPAN8, LOC646890, PCYOX1L, RNFT2, PREX1, HBE1, IMPG2, PLPP1, AHNAK2, C10orf90, TTLL7, CYTH1, LIMCH1, RAMP3, KMT5A, ALDOB, MOCS1, TMEM248, TJAP1, TMC7, KLK10, MOSPD2, TF, HUWE1, DEGS1,
RBPJP6, KRTAP5-4, ABTB2, LDLR, SFTPC, LIPC, TMC6

Low expression (283):
NAT14, HNRNPLL, H2AC4, SUMO2, CC2D2A, NOTCH2NLA, KCNIP2, DR1, PKIG, LOC728637, PPP1R1B, TTC8, ALG10, CRLS1, TSTD1, H4C13, DLK2, R3HDM4, CHPT1, SMARCB1, ZNF541, PGM2, MCM6, PHOSPHO2, UBXN11,
RAB11FIP2, ADM5, CYP1B1, ARHGEF33, NUP37, PLAGL1, HBZ, ZNF205-AS1, SOX1, ZNF77, HIPK1, YIPF7, DUSP23, ADAMTS16, WDR73, BUD31, IFT81, MFAP3, CCDC88B, H4C3, IRAK1BP1, LINC00615, TMEM68, ADORA2B, SLC18B1,
NCOA2, TADA1, CD177, ADAT2, CFAP44, ITPR1, MYEF2, PKP2, EED, OR7G2, COPZ1, CPNE6, VSIG4, DYRK1A, KIFBP, DMC1, KIT, PPP1CB, BSPRY, ZNF689, DYNAP, RAD9A, IRF2BP1, H4C4, LCLAT1,
PDCD2, GPR174, CEP112, SLC39A2, MIOS, DDX50, MIR9-2HG, AP1S3, ZNF214, LONRF1, NDUFAF6, ODAD3, HSD17B14, CFAP263, ZFAND5, LMOD3, SMAD1, DECR2, SP5, ACOT2, PSG3, ADTRP, MIR7-3HG, TAPBP, POLR1D,
PUS3, PPP1R16A, LAMB1, PPT2, IDUA, MPP4, ALDH1A2, ZNF639, ZNF302, LOC100128416, JAK2, SLC16A2, H4C2, GLE1, CSNK2A1, SYNPR, LIN7A, CA9, SPATS1, GLMN, PRKCG, CEP89, MANSC1, UBXN2B, FGF20,
FMN2, SMN2, SYTL1, DGKH, MIA2, MOK, PPIL6, BRMS1L, HDIP1, ATAD3A, RTN4RL1, MORN1, NEK2, GTF2H1, CTDSPL2, EHBP1L1, FAM120A, SRSF4, ETV1, LINC01556, THBS3, ZBTB35, CCDC9, SIRPB1, TCEAL8,
TIAM2, MRPL45, BOD1, FAM185A, VHLL, SLC46A2, CELF3, FZD3, TPTE2P3, LTBP3, FBXO3, COL13A1, RNF38, FJX1, MSGN1, TMX3, LRWD1, B4GALT3, WNT8A, LOC253842, FZD8, EIF3E, LRFN4, KBTBD7, DBP,
GABRA6, CTNNB1, YEATS4, RNF148, RIN1, MTFMT, LGALS3, CEMIP, HSD17B6, TLE1, CRB1, SUMO1, CDC7, FLJ45248, TSNAXIP1, CASP7, SLC33A1, PRKG1, SDHAF4, BIN3, BMP4, UNC5CL, CREBBP, PSME2, WDR17,
DEFB1, FAM107A, RNF6, OTX1, CFAP299, ARL14EP, FBXW9, FEM1B, FBXO6, LOC728739, HGF, SAT2, MAZ, LOC646517, FBXW12, MAP3K5, RLIG1, ALDH1L1, C1QTNF9B, ALG10B, COMMD8, UTP18, HLF, TMEM216, MED4,
C2orf81, EXOSC4, STK36, VPS25, SATB2-AS1, TMEM67, TNFSF12, TOR2A, ZNF658, HOMER2, TNNT1, KCTD1, ASH1L-AS1, GLDC, SPON2, DDX10P2, MIEF2, M1AP, DDAH1, THUMPD2, SORBS1, PAK6, IQSEC2, LY6E, VIPR1,
CDKL3, CHMP3, ZNF416, CELF2, ZNF557, PTHLH, MRC1, NFRKB, CIBAR1P2, POLD2, IMPG1, GRIK5, COQ10A, MOB4, CTSH, GP1BB, TMEM8B, WNT16, KRT5, ZMYND10, CDH22, AMZ2P1, ZNF436, ANKRD13C, MEF2A,
MCHR2, CNOT7, TAF9B, CLBA1, MED21, MSRA, ZNF780B, STMND1

Set: gigantocellular group, left
